Beaded filament structural proteins (BFSP)
Homo sapiens, HGNC gene groups

The beaded filament structural proteins are components of the cytoskeleton in the eye lens.

Identifier: HGNC group 613
Parent terms: subgroup of Intermediate filaments

Members (2):
- BFSP1 (beaded filament structural protein 1)
- BFSP2 (beaded filament structural protein 2)
